paranoid
Homo sapiens, Harmonizome dataset GeneRIF Biological Term Annotations

Set type: biological term
Association: gene-biological term associations from literature-supported statements describing functions of genes
Measurement: association by literature curation

Genes (34):
- AGER (advanced glycosylation end-product specific receptor)
- AKR1C4 (aldo-keto reductase family 1 member C4)
- BDNF (brain derived neurotrophic factor)
- CNR1 (cannabinoid receptor 1)
- COMT (catechol-O-methyltransferase)
- CYP1A2 (cytochrome P450 family 1 subfamily A member 2)
- DDC (dopa decarboxylase)
- DRD3 (dopamine receptor D3)
- DRD5 (dopamine receptor D5)
- ELOVL2 (ELOVL fatty acid elongase 2)
- FADS1 (fatty acid desaturase 1)
- FADS2 (fatty acid desaturase 2)
- GRIN2B (glutamate ionotropic receptor NMDA type subunit 2B)
- HSD3B2 (hydroxy-delta-5-steroid dehydrogenase, 3 beta- and steroid delta-isomerase 2)
- HSPA1A (heat shock protein family A (Hsp70) member 1A)
- HSPA1B (heat shock protein family A (Hsp70) member 1B)
- HSPA1L (heat shock protein family A (Hsp70) member 1 like)
- HTR1A (5-hydroxytryptamine receptor 1A)
- IFNG (interferon gamma)
- IL10 (interleukin 10)
- IL1B (interleukin 1 beta)
- IL1RN (interleukin 1 receptor antagonist)
- IL2 (interleukin 2)
- IL4 (interleukin 4)
- IL6 (interleukin 6)
- MAOA (monoamine oxidase A)
- NTRK2 (neurotrophic receptor tyrosine kinase 2)
- S100B (S100 calcium binding protein B)
- SLC6A4 (solute carrier family 6 member 4)
- TH (tyrosine hydroxylase)
- TNF (tumor necrosis factor)
- TNFRSF1B (TNF receptor superfamily member 1B)
- TPH2 (tryptophan hydroxylase 2)
- YWHAZ (tyrosine 3-monooxygenase/tryptophan 5-monooxygenase activation protein zeta)
